Organism: Homo sapiens
Source: Enrichr library Rare Diseases AutoRIF Gene Lists
Set type: genes associated with a disease
Resource: https://amp.pharm.mssm.edu/geneshot/

Genes (125):
- TTF1 (transcription termination factor 1)
- CASP3 (caspase 3)
- CEACAM5 (CEA cell adhesion molecule 5)
- KIT (KIT proto-oncogene, receptor tyrosine kinase)
- CAD (carbamoyl-phosphate synthetase 2, aspartate transcarbamylase, and dihydroorotase)
- PAX8 (paired box 8)
- MUC6 (mucin 6, oligomeric mucus/gel-forming (gene/pseudogene))
- KRT20 (keratin 20)
- EPCAM (epithelial cell adhesion molecule)
- TP53 (tumor protein p53)
- PDGFRA (platelet derived growth factor receptor alpha)
- KRAS (KRas proto-oncogene, GTPase)
- TFF1 (trefoil factor 1)
- KRT7 (keratin 7)
- SMAD4 (SMAD family member 4)
- ERBB3 (erb-b2 receptor tyrosine kinase 3)
- MUC4 (mucin 4, cell surface associated)
- MUC2 (mucin 2, oligomeric mucus/gel-forming)
- MKI67 (marker of proliferation Ki-67)
- LGR5 (leucine rich repeat containing G protein-coupled receptor 5)
- NKX2-1 (NK2 homeobox 1)
- HP (haptoglobin)
- IDE (insulin degrading enzyme)
- MSH6 (mutS homolog 6)
- AFP (alpha fetoprotein)
- SDC1 (syndecan 1)
- VEGFA (vascular endothelial growth factor A)
- TUB (TUB bipartite transcription factor)
- BRAF (B-Raf proto-oncogene, serine/threonine kinase)
- SYK (spleen associated tyrosine kinase)
- BCR (BCR activator of RhoGEF and GTPase)
- REG4 (regenerating family member 4)
- MUC5AC (mucin 5AC, oligomeric mucus/gel-forming)
- CTNNB1 (catenin beta 1)
- CDKN2A (cyclin dependent kinase inhibitor 2A)
- CGA (glycoprotein hormones, alpha polypeptide)
- RUNX3 (RUNX family transcription factor 3)
- NODAL (nodal growth differentiation factor)
- RHO (rhodopsin)
- GSC (goosecoid homeobox)
- MAL (mal, T cell differentiation protein (MAL blood group))
- LGALS3 (galectin 3)
- GAL (galanin and GMAP prepropeptide)
- CD79B (CD79b molecule)
- EML4 (EMAP like 4)
- EGF (epidermal growth factor)
- CD99 (CD99 molecule (Xg blood group))
- CDH1 (cadherin 1)
- BAX (BCL2 associated X, apoptosis regulator)
- EGFR (epidermal growth factor receptor)
- C2 (complement C2)
- REN (renin)
- MYC (MYC proto-oncogene, bHLH transcription factor)
- HIF1A (hypoxia inducible factor 1 subunit alpha)
- CD55 (CD55 molecule (Cromer blood group))
- ANG (angiogenin)
- MTOR (mechanistic target of rapamycin kinase)
- CTNNA1 (catenin alpha 1)
- MLH1 (mutL homolog 1)
- KIN (Kin17 DNA and RNA binding protein)
- GATA3 (GATA binding protein 3)
- BAD (BCL2 associated agonist of cell death)
- AKT1 (AKT serine/threonine kinase 1)
- POLE (DNA polymerase epsilon, catalytic subunit)
- ERBB2 (erb-b2 receptor tyrosine kinase 2)
- ATM (ATM serine/threonine kinase)
- PDC (phosducin)
- APC (APC regulator of Wnt signaling pathway)
- SRC (SRC proto-oncogene, non-receptor tyrosine kinase)
- CD79A (CD79a molecule)
- CD44 (CD44 molecule (IN blood group))
- MSH2 (mutS homolog 2)
- COIL (coilin)
- WT1 (WT1 transcription factor)
- CD68 (CD68 molecule)
- NME1 (NME/NM23 nucleoside diphosphate kinase 1)
- PSAP (prosaposin)
- ESD (esterase D)
- NAPSA (napsin A aspartic peptidase)
- SATB2 (SATB homeobox 2)
- CDKN1A (cyclin dependent kinase inhibitor 1A)
- POR (cytochrome p450 oxidoreductase)
- MOK (MOK protein kinase)
- ETV6 (ETS variant transcription factor 6)
- KY (kyphoscoliosis peptidase)
- FGFR2 (fibroblast growth factor receptor 2)
- PCNA (proliferating cell nuclear antigen)
- CD4 (CD4 molecule)
- NRAS (NRAS proto-oncogene, GTPase)
- ADM (adrenomedullin)
- CCS (copper chaperone for superoxide dismutase)
- GAN (gigaxonin)
- TFF3 (trefoil factor 3)
- PMS2 (PMS1 homolog 2, mismatch repair system component)
- MVD (mevalonate diphosphate decarboxylase)
- OAT (ornithine aminotransferase)
- PTGS2 (prostaglandin-endoperoxide synthase 2)
- CD34 (CD34 molecule)
- ROS1 (ROS proto-oncogene 1, receptor tyrosine kinase)
- TNF (tumor necrosis factor)
- DCC (DCC netrin 1 receptor)
- CKAP4 (cytoskeleton associated protein 4)
- MUC1 (mucin 1, cell surface associated)
- PTEN (phosphatase and tensin homolog)
- PALM (paralemmin)
- GSTP1 (glutathione S-transferase pi 1)
- CDX2 (caudal type homeobox 2)
- AGA (aspartylglucosaminidase)
- CD7 (CD7 molecule)
- ALK (ALK receptor tyrosine kinase)
- SOCS1 (suppressor of cytokine signaling 1)
- HGF (hepatocyte growth factor)
- APOD (apolipoprotein D)
- MOS (MOS proto-oncogene, serine/threonine kinase)
- HLA-A (major histocompatibility complex, class I, A)
- ITCH (itchy E3 ubiquitin protein ligase)
- PGC (progastricsin)
- PIK3CA (phosphatidylinositol-4,5-bisphosphate 3-kinase catalytic subunit alpha)
- TG (thyroglobulin)
- CRP (C-reactive protein)
- MGMT (O-6-methylguanine-DNA methyltransferase)
- VIP (vasoactive intestinal peptide)
- SLC2A1 (solute carrier family 2 member 1)
- TMEM207 (transmembrane protein 207)
- PIP (prolactin induced protein)

Set: Signet ring cell carcinoma
